Organism: Gallus gallus
Source: Gene Ontology annotations
Aspect: cellular component
Evidence codes: IEA electronic annotation

Genes annotated directly (2):
- CEBPB (CCAAT/enhancer binding protein beta): part of, IEA
- CEBPA (CCAAT/enhancer binding protein alpha): part of, IEA

GO term: CHOP-C/EBP complex
A heterodimeric protein complex that is composed of the transcription factor CHOP (GADD153) and a member of the C/EBP family of transcription factors.
Identifier: GO:0036488
Synonyms: CHOP-C/EBP dimer; CHOP-C/EBP heterodimer; GADD153-C/EBP complex
Parent terms: is a RNA polymerase II transcription regulator complex
